Organism: Rattus norvegicus
Source: Alliance of Genome Resources disease annotations
Evidence codes: IEA electronic annotation; IEP expression pattern; IMP mutant phenotype

Associated genes (19):
- Abca3 (ATP binding cassette subfamily A member 3): implicated via orthology, IEA based on ABCA3 (Hsa)
- Ccl5 (C-C motif chemokine ligand 5): marker via orthology, IEA based on CCL5 (Hsa)
- Gc (vitamin D binding protein): marker via orthology, IEA based on GC (Hsa)
- Ghrh (growth hormone releasing hormone): marker, IEP PMID:21406516
- Ghrhr (growth hormone releasing hormone receptor): marker, IEP PMID:21406516
- Gstp1 (glutathione S-transferase pi 1): implicated via orthology, IEA based on GSTP1 (Hsa)
- Il10 (interleukin 10): implicated via orthology, IEA based on IL10 (Hsa)
- Il15 (interleukin 15): marker via orthology, IEA based on IL15 (Hsa)
- Il18 (interleukin 18): marker via orthology, IEA based on IL18 (Hsa)
- Il9 (interleukin 9): marker via orthology, IEA based on IL9 (Hsa)
- Kcnj16 (potassium inwardly-rectifying channel, subfamily J, member 16): implicated, IMP (Kcnj16<em1Mcwi>) PMID:30605394; IMP PMID:30605394
- Lep (leptin): marker via orthology, IEA based on LEP (Hsa)
- Mbl2 (mannose binding lectin 2): implicated via orthology, IEA based on MBL2 (Hsa)
- Mmp1 (matrix metallopeptidase 1): implicated via orthology, IEA based on MMP1 (Hsa)
- Mmp1b (matrix metallopeptidase 1b (interstitial collagenase)): implicated via orthology, IEA based on MMP1 (Hsa)
- Nup188 (nucleoporin 188): implicated via orthology, IEA based on NUP188 (Hsa)
- Phox2b (paired-like homeobox 2b): implicated via orthology, IEA based on PHOX2B (Hsa)
- Sftpb (surfactant protein B): implicated via orthology, IEA based on SFTPB (Hsa)
- Tfpi (tissue factor pathway inhibitor): implicated via orthology, IEA based on TFPI (Hsa)

Further genes annotated to more specific terms (100):
Ada, Adcy9, Adrb2, Ager, Agt, Alox5, Ambp, Atad3a, Bdnf, C3, C3ar1, C5, C5ar1, Cat, Ccl2, Clcn6, Col2a1, Cx3cl1, Cxcl10, Cxcl6, Dctn1, Dnajb1, Dnajb13, Dnajb4, Dnajb5,
Edn1, Epas1, Erf, F3, Fxr1, Gls, Gls2, Hbb-b1, Hbb-bt, Hbbl1, Hmox1, Hspa4, Icam1, Ighmbp2, Il13, Il1b, Il1rn, Il33, Lbp, Lbx1, Lpcat1, Lta, Mfn1, Mir155, Mir223,
Mmp9, Muc1, Mylk, Myo1h, Myod1, Ndst1, Nkx2-1, Nos2, Nos3, Nppb, Npsr1, Oas1a, Oas1b, Oas1d, Pdpn, Pla2g2a, Plau, Ppbp, Psmb9, Ralgapa1, Ramp2, Ripk3, Scnn1a, Scnn1b, Serpina3a,
Serpina3c, Serpina3j, Serpina3l, Serpina3m, Serpina3n, Serpine1, Sftpa1, Sftpc, Sftpd, Sgms1, Sod1, Sod2, Tardbp, Tbxa2r, Tgfb1, Thbd, Tlx3, Tnf, Tnfrsf1a, Tnfrsf1b, Tnnc2, Ttc21b, Ttn, Vegfa, Wdr19

Disease: respiratory failure
A lung disease characterized by inadequate gas exchange by the respiratory system.
Identifier: DOID:11162
Synonyms: acute and chronic respiratory failure; acute-on-chronic respiratory failure; Respiratory Depression; Respiratory Insufficiency; respiratory insufficiency/failure; ventilatory depression
Parent terms: is a lung disease; is a Respiration Disorders
Child terms with annotated genes: immunodeficiency 100 (3); neuronal ceroid lipofuscinosis 15 (1); congenital myopathy 9A (1); congenital myopathy 17 (1); congenital myopathy 21 (4); neonatal lethal pontocerebellar hypoplasia, hypotonia, and respiratory insufficiency syndrome (1); asphyxiating thoracic dystrophy 4 (1); asphyxiating thoracic dystrophy 5 (1); myofibrillar myopathy 9 (1); neonatal respiratory failure (5); adult respiratory distress syndrome (58); pulmonary edema (14); newborn respiratory distress syndrome (22); Hypoventilation (7)
